Organism: Mus musculus
Source: miEAA, NPInter mature

microRNAs (20):
mmu-miR-125b-2-3p, mmu-miR-129-2-3p, mmu-miR-145a-3p, mmu-miR-145b, mmu-miR-182-5p, mmu-miR-200b-3p, mmu-miR-200c-3p, mmu-miR-291a-3p, mmu-miR-294-3p, mmu-miR-295-3p, mmu-miR-300-3p, mmu-miR-302a-3p, mmu-miR-302b-3p, mmu-miR-302c-3p, mmu-miR-302d-3p, mmu-miR-33-3p, mmu-miR-382-3p, mmu-miR-429-3p, mmu-miR-707, mmu-miR-96-5p

microRNA set: St3gal2
